Organism: Homo sapiens
Source: DSigDB
Evidence: kinase inhibitor profiling, MRC panel

Targets (3):
- PIM1 (Pim-1 proto-oncogene, serine/threonine kinase): 10.0% of control activity at 10.00uM
- PHKA2 (phosphorylase kinase regulatory subunit alpha 2): 14.0% of control activity at 10.00uM
- MYLK (myosin light chain kinase): 10.0% of control activity at 10.00uM

Compound: SRT 1720
